# Phospholipid metabolism

Organism: Homo sapiens
Source: Human Protein Atlas

Genes (68):
ABHD16B, ABHD3, ABHD5, ACP6, AGPAT1, AGPAT2, AGPAT3, AGPAT4, AGPAT5, CDIPT, CDS1, CDS2, CEPT1, CHKA, CHKB, CHPT1, CRLS1, DDHD1, ETNK1, ETNK2, GPAM, GPAT2, GPAT3, GPAT4, IP6K2,
IPMK, ISYNA1, LCLAT1, LPCAT1, LPCAT2, LPCAT3, LPCAT4, LPGAT1, MBOAT1, MBOAT2, MBOAT7, NAPEPLD, PCYT1A, PCYT1B, PCYT2, PEMT, PGS1, PISD, PLA2G10, PLA2G1B, PLA2G2A, PLA2G2E, PLA2G3, PLA2G4A, PLA2G4C,
PLA2G4F, PLA2G5, PLA2G6, PLA2G7, PLB1, PLD3, PLD4, PNPLA3, PTDSS1, PTDSS2, PTPMT1, PTPRN2, SELENOI, SERAC1, SERINC1, SERINC4, SERINC5, TAMM41
